# Influenza A virus (A/Shanghai/02/2013(H7N9)) nonstructural protein 1 (gene: NS1)

Organism: Homo sapiens
Source: Enrichr library Virus-Host PPI P-HIPSTer 2020
Set type: human proteins that interact, or are predicted to interact, with a virus or viral protein
Resource: http://phipster.org/

Genes (20):
- YWHAG (tyrosine 3-monooxygenase/tryptophan 5-monooxygenase activation protein gamma)
- RAD23B (RAD23 nucleotide excision repair protein B)
- SRC (SRC proto-oncogene, non-receptor tyrosine kinase)
- STAT1 (signal transducer and activator of transcription 1)
- SPTBN1 (spectrin beta, non-erythrocytic 1)
- CTNNB1 (catenin beta 1)
- APP (amyloid beta precursor protein)
- YWHAB (tyrosine 3-monooxygenase/tryptophan 5-monooxygenase activation protein beta)
- YWHAH (tyrosine 3-monooxygenase/tryptophan 5-monooxygenase activation protein eta)
- BRCA1 (BRCA1 DNA repair associated)
- FN1 (fibronectin 1)
- YWHAQ (tyrosine 3-monooxygenase/tryptophan 5-monooxygenase activation protein theta)
- STAT3 (signal transducer and activator of transcription 3)
- GRB2 (growth factor receptor bound protein 2)
- TPM1 (tropomyosin 1)
- YWHAZ (tyrosine 3-monooxygenase/tryptophan 5-monooxygenase activation protein zeta)
- PFAS (phosphoribosylformylglycinamidine synthase)
- SFN (stratifin)
- YWHAE (tyrosine 3-monooxygenase/tryptophan 5-monooxygenase activation protein epsilon)
- ARHGEF4 (Rho guanine nucleotide exchange factor 4)
